Set: myofibril assembly (GO:0030239)
Species: Danio rerio
Database: FishEnrichr library GO Biological Process GeneRIF
Set type: genes linked to the term through PubMed papers that mention both

Genes (9):
erbb2 hsp90aa1.1 mybpc2b myo18aa qkia smyd1a smyd1b tmod4 tpm3
